Set: pigment catabolic process
Species: Homo sapiens
Database: Harmonizome dataset GO Biological Process Annotations 2025
Description: The chemical reactions and pathways resulting in the breakdown of a pigment, any general or particular coloring matter in living organisms, e.g. melanin. (Gene Ontology, GO_0046149)
Link: http://amigo.geneontology.org/amigo/term/GO:0046149
Set type: biological process
Association: gene-biological process associations from curated gene annotations
Measurement: association by literature curation

Genes (11):
ABCC1, ABCC2, AMBP, BLVRA, BLVRB, HMOX1, HMOX2, SLCO1B1, SLCO1B3, SLCO2B1, UGT1A4
